GO term: endoplasmic reticulum
Species: Drosophila melanogaster
Database: Gene Ontology annotations
Description: The irregular network of unit membranes, visible only by electron microscopy, that occurs in the cytoplasm of many eukaryotic cells. The membranes form a complex meshwork of tubular channels, which are often expanded into slitlike cavities called cisternae. The ER takes two forms, rough (or granular), with ribosomes adhering to the outer surface, and smooth (with no ribosomes attached).
Identifier: GO:0005783
Synonyms: ER
Parent terms: is a intracellular membrane-bounded organelle; part of cytoplasm; part of endomembrane system
Child terms with annotated genes: endoplasmic reticulum lumen (50); smooth endoplasmic reticulum (6); rough endoplasmic reticulum (23); sarcoplasmic reticulum (12); endoplasmic reticulum quality control compartment (3); endoplasmic reticulum exit site (17); perinuclear endoplasmic reticulum (7); endoplasmic reticulum subcompartment (534); endoplasmic reticulum protein-containing complex (94)
Aspect: cellular component
Further genes annotated only to more specific terms: 424
Evidence codes: EXP inferred from experiment; HDA high-throughput direct assay; IBA biological aspect of ancestor; IDA direct assay; IEA electronic annotation; IMP mutant phenotype; ISS sequence or structural similarity; NAS non-traceable author statement; TAS traceable author statement

Genes annotated directly (154):
- CG2145: is active in, IDA PMID:37803019
- PH4alphaSG2: located in, IDA PMID:16914497; IEA
- boca: located in, IDA PMID:24204897; IEA
- hob: located in, IDA PMID:29891564
- sotv: located in, IDA PMID:14998928
- por: is active in, IBA | located in, IDA PMID:8985181
- rt: is active in, IBA | located in, IDA PMID:16219785
- p23: located in, IDA PMID:21383842
- CG5339: is active in, ISS; IBA
- CG4956: is active in, IBA | located in, IDA PMID:18719403
- Tango8: located in, IDA PMID:16452979
- GPHR: located in, IDA PMID:24357227
- Kpc2: located in, IDA PMID:33378371
- Sec31: located in, IDA PMID:11514618; NAS PMID:23902691; IEA
- Dnz1: is active in, IBA | located in, IDA PMID:18719403
- Itpr: located in, IDA PMID:10833300; IEA
- cert: located in, IDA PMID:17592126; IEA
- wg: located in, IDA PMID:18430784
- spi: located in, IDA PMID:15469842
- CG6962: located in, ISS PMID:16517606
- PIG-K: is active in, IDA PMID:33496978
- SppL: located in, IDA PMID:22439002
- CG31650: is active in, IBA | located in, IDA PMID:21383842
- Plod: is active in, IBA | located in, IDA PMID:20888931; IEA
- ttm50: is active in, IDA PMID:32848200
- CG17197: is active in, IBA | located in, IDA PMID:18719403
- CG4483: is active in, IBA | located in, IDA PMID:18719403
- p115: is active in, IBA | located in, IDA PMID:11514618; EXP PMID:12876273; IDA PMID:37683644; IEA
- CG3631: located in, IDA PMID:22900076; IEA
- Pex3: located in, IDA PMID:26865094
- OSCP1: located in, IDA PMID:24939707
- emei: located in, IDA PMID:31649333
- O-fut1: is active in, IDA PMID:15692013 | located in, ISS; IEA
- puc: located in, IDA PMID:16452979
- CaBP1: is active in, IBA | located in, IDA PMID:22158613
- bbc: located in, IDA PMID:23449981
- ttv: located in, IDA PMID:10549295; IDA PMID:14998928
- ReepA: located in, IDA PMID:25096240; IDA PMID:28742022
- Tango14: located in, IDA PMID:16452979
- CG10344: is active in, IBA | located in, IDA PMID:18719403
- Papst2: located in, IDA PMID:22251795
- Sec61alpha: located in, HDA PMID:25294944
- fan: located in, IDA PMID:20943709
- Hsc70-3: located in, NAS PMID:14505361; IDA PMID:17170705
- Prx4: is active in, IBA | located in, IDA PMID:12356728; IDA PMID:23271054
- CG10700: located in, ISS PMID:15764604
- vimar: located in, IDA PMID:27716788; IEA
- S: located in, IDA PMID:11672524; IDA PMID:11782411
- GM130: located in, IDA PMID:11514618
- snz: located in, IDA PMID:31422916
- THADA: located in, EXP PMID:28399403; IEA
- l(1)G0320: is active in, IBA | located in, IDA PMID:19317464; HDA PMID:25294944
- Uggt: is active in, IBA | located in, IDA PMID:7729408
- Doa: located in, IDA PMID:16452979
- alpha-Man-IIa: located in, NAS PMID:11514618
- CG9175: located in, IDA PMID:21041442
- Gp93: is active in, IDA PMID:38922869; IBA
- wbl: is active in, IBA | located in, TAS PMID:10449356; IDA PMID:11076773; IDA PMID:24204897; IEA
- Sec24AB: located in, NAS PMID:23902691
- CalpA: is active in, IDA PMID:32848200
- Edem1: is active in, IBA | located in, IDA PMID:25716426; IEA
- CG33116 (uncharacterized protein): located in, IDA PMID:23449981
- CG17196: is active in, IBA | located in, IDA PMID:18719403
- N: located in, IMP PMID:27129198
- Tmtc4: is active in, IBA | located in, ISS; IEA
- g: located in, IDA PMID:11514618
- Sec24CD: located in, NAS PMID:23902691
- PEK: is active in, IDA PMID:12605680
- botv (brother of tout-velu): located in, IDA PMID:14998928
- CG5196: is active in, IBA | located in, IDA PMID:18719403; IDA PMID:21383842
- CG7484: located in, IDA PMID:19317464
- phtm: located in, IDA PMID:15350618; IDA PMID:18367553
- CG13284: is active in, IBA | located in, IDA PMID:21383842
- ifc: located in, IDA PMID:28507162
- PH4alphaSG1: located in, IDA PMID:16914497; IDA PMID:24204897; IEA
- atl: located in, IDA PMID:19341724; IDA PMID:19633650
- Seipin: located in, IDA PMID:21533227
- Desat1: located in, IDA PMID:19587536
- sordd1: is active in, IDA PMID:33137101; IBA | located in, IEA
- CG17198: is active in, IBA | located in, IDA PMID:18719403
- CG17883: located in, IDA PMID:19942856
- Osbp: located in, IDA PMID:20943709; IDA PMID:24271015
- KdelR: is active in, IBA | located in, ISS PMID:24204897
- CG17287: is active in, IBA | located in, IDA PMID:18719403
- Fkbp14: is active in, IBA | located in, IDA PMID:19317464; IDA PMID:23318643; IEA
- app (approximated): is active in, IBA | located in, IDA PMID:18719403
- Ir48c: located in, IDA PMID:16452979
- PPP1R15 (Protein phosphatase 1 regulatory subunit 15): is active in, IBA | located in, IDA PMID:23418347
- Axs: located in, IDA PMID:12646877
- Klp61F: located in, IDA PMID:16452979
- homer (homer): located in, IDA PMID:11784787
- Ankle2: is active in, IBA | located in, IDA PMID:21041442; IDA PMID:31735666; IEA
- Ldsdh1: located in, IDA PMID:28775149
- SERCA (Sarco/endoplasmic reticulum Ca(2+)-ATPase): located in, IEA; ISS PMID:2148477
- sturkopf: located in, IDA PMID:23525007; IEA
- Torsin: is active in, IDA PMID:16967506 | located in, IEA
- Grasp65: located in, IDA PMID:15975913; IDA PMID:25862246
- Pdi: is active in, IBA | located in, IDA PMID:11514618; IDA PMID:17914057; HDA PMID:25294944; IEA
- CG33061: is active in, ISS
- O-fut2: located in, IDA PMID:16464857; IEA
- Sec22: located in, ISS PMID:15544955
- wfs1: located in, EXP PMID:29357349; IEA
- Sec23: located in, IDA PMID:11514618; NAS PMID:23902691
- Acsl: is active in, IBA | located in, IDA PMID:19617635; IDA PMID:27656110
- mino: located in, IDA PMID:23788724
- Manf: located in, IDA PMID:24019940
- opm: is active in, IBA | located in, IDA PMID:22094269
- Cyp4e3: located in, IDA PMID:26073628
- Zip99C: located in, IDA PMID:25006035
- ReepB: located in, IDA PMID:28742022
- Vap33 (VAMP-associated protein 33kDa): located in, IDA PMID:18555774; IDA PMID:20940299; IDA PMID:24271015
- Catsup: is active in, IDA PMID:38670102
- bocks: located in, EXP PMID:15035436; IEA
- Sec13: located in, NAS PMID:23902691
- CG4676: is active in, IBA | located in, IDA PMID:18719403
- Ero1L: located in, IEA; ISS
- me31B: located in, IDA PMID:16256742; IEA
- Krn: located in, IDA PMID:15469842
- sordd2: is active in, IDA PMID:33137101; IBA | located in, IEA
- eIF3e: located in, EXP PMID:10375641; IEA
- Sar1 (Secretion-associated Ras-related 1): located in, NAS PMID:23902691
- Tmtc3: is active in, IBA | located in, ISS; IEA
- sel: is active in, IBA | located in, IDA PMID:20970335; IEA
- tral: colocalizes with, IDA PMID:16256742
- Pgant6: located in, IDA PMID:22251795
- EMC3: located in, IDA PMID:25715730
- pcx: is active in, IBA | located in, IDA PMID:22190636
- tw: is active in, IBA | located in, IDA PMID:16219785
- Rab18: located in, IDA PMID:25453831
- Rtnl1: located in, IDA PMID:16847576; HDA PMID:25294944
- spo: located in, IDA PMID:16949568
- Pss: is active in, NAS PMID:39680501
- gammaCOP: is active in, IBA | located in, IDA PMID:18398480; EXP PMID:18802472; IEA
- rho-5: located in, IDA PMID:21439629
- schlank: is active in, IBA | located in, IDA PMID:26950647
- Stt3A: is active in, ISS
- ksh: located in, IDA PMID:19942856
- Use1: is active in, IBA | located in, IDA PMID:16452979; ISS
- CG5742: colocalizes with, IBA
- ru: located in, IDA PMID:20957186
- CG17195: is active in, IBA | located in, IDA PMID:18719403
- fdl: located in, IDA PMID:16339150
- Trc8: located in, IDA PMID:12032852
- Spp: located in, IDA PMID:15716490
- Edem2: is active in, IBA | located in, IDA PMID:25716426; IEA
- sfl: located in, IDA PMID:22251795
- CG4239: is active in, ISS
- CG13029: is active in, IBA | located in, IDA PMID:18719403
- Tango11: located in, IDA PMID:16452979
- CG17075: is active in, IBA | located in, IDA PMID:18719403
- Buffy: located in, IDA PMID:17205077
- Tango5: is active in, IBA | located in, IDA PMID:16452979; IEA
- prtp: is active in, IBA | located in, IDA PMID:19927123; IEA
- Trf4: located in, IDA PMID:30426565

Genes annotated directly: is active in, IBA (98):
Fic, scf, CG32576, Mppe, Dhdds, casp, Ndfip, CG15450, CG31809, Stim, CG5885, CG8314, Scp1, Rab19, tank, alpha-Man-Ia, spidey, CG17841, CG14715, Mgat4a, Cdc50, CG5823, CG11367, RIC-3, PGAP1,
p24-1, ERp60, CG4301, park, CG13585, CG14671, bai, CG33932, Syx18, myd, RabX6, alpha-Man-Ib, CG31810, anox, CG7840, MSBP, alpha-Man-Ic, Saysd1, CG9592, Asph, Dpm2, Alg10, Alg1, Surf4, CG9981,
Rab1, CG31787, CG8405, rasp, Gpat4, heix, Agpat2, Tmem214, nSMase, CG4293, CG43783, CG18810, Tmx3, CG17270, PIG-L, CG17207, CG9308, loj, CG16957, CG10973, eca, CG8042, CG7011, Ire1, CG6012,
CG9302, Tmf, Sc2, CG12795, shv, CG1407, Fa2h, PIG-Wb, Sac1, p24-2, Spt-I, SPoCk, CG30094, CG6650, sws, PIG-Wa, Alg3, CHOp24, PIG-Q, Agpat1, CG6550, Ubc7, CG13920

Genes annotated directly: located in, ISS (26):
- Agpat3 (1-Acylglycerol-3-phosphate O-acyltransferase 3)
- bwa (brain washing)
- CG4199 (uncharacterized protein)
- CNPYb (Canopy b)
- Ddrgk1 (DDRGK domain containing 1)
- GCS2beta (Glucosidase 2 beta subunit)
- Grp170 (Grp170 co-chaperone)
- Hacd1 (3-hydroxyacyl-CoA dehydratase 1)
- Hacd2 (3-hydroxyacyl-CoA dehydratase 2)
- Hmgcl (3-Hydroxymethyl-3-methylglutaryl-CoA lyase)
- KrT95D (Krueppel target at 95D)
- Mapmodulin (mapmodulin)
- Ns3 (Nucleostemin 3)
- Orp8 (Oxysterol-binding protein-related protein 8)
- PIG-Z (Phosphatidylinositol glycan anchor biosynthesis class Z)
- Rint1 (RAD50 interactor 1)
- ScpX (Sterol carrier protein X-related thiolase)
- SelR (Selenoprotein R)
- sip3 (septin interacting protein 3)
- Trp1 (Translocation protein 1)
- twr (twisted bristles roughened eye)
- Ugt36E1 (UDP-glycosyltransferase family 36 member E1)
- Ugt36F1 (UDP-glycosyltransferase family 36 member F1)
- Ugt49B1 (UDP-glycosyltransferase family 49 member B1)
- viaf (viral IAP-associated factor)
- Zw10 (Zeste-white 10)

Genes annotated directly: located in, IEA (59):
- PH4alphaMP (prolyl-4-hydroxylase-alpha MP)
- phtf (phtf)
- Sulf1 (Sulfated)
- Tango1 (Transport and Golgi organization 1)
- Bet3 (Blocked early in transport 3)
- Bet5 (Blocked early in transport 5)
- CG11828 (uncharacterized protein)
- Calr (Calreticulin)
- CG31371 (uncharacterized protein)
- PH4alphaEFB (prolyl-4-hydroxylase-alpha EFB)
- CG34041 (uncharacterized protein)
- CG18749 (uncharacterized protein)
- CG1598 (uncharacterized protein)
- CG4174 (uncharacterized protein)
- Cnx14D (Calnexin 14D)
- Srp72 (Signal recognition particle 72)
- Arl6IP1 (ADP-ribosylation factor-like 6 interacting protein 1)
- CG15539 (uncharacterized protein)
- CG13887 (uncharacterized protein)
- CG8507 (uncharacterized protein)
- PH4alphaNE3 (prolyl-4-hydroxylase-alpha NE3)
- PH4alphaPV (prolyl-4-hydroxylase-alpha PV)
- CG6230 (uncharacterized protein)
- Trs23 (TRAPP subunit 23)
- CG9698 (uncharacterized protein)
- Trs31 (TRAPP subunit 31)
- nes (nessy)
- SsRbeta (Signal sequence receptor beta)
- PH4alphaNE2 (prolyl-4-hydroxylase-alpha NE2)
- CG1924 (uncharacterized protein)
- GCS1 (Glucosidase 1)
- CG6766 (uncharacterized protein)
- CG32201 (uncharacterized protein)
- Kdsr (3-ketodihydrosphingosine reductase)
- CG31016 (uncharacterized protein)
- Trs33 (TRAPP subunit 33)
- Cnx99A (Calnexin 99A)
- CG17593 (uncharacterized protein)
- CG15864 (uncharacterized protein)
- Alg13 (Alg13 UDP-N-acetylglucosaminyltransferase subunit)
- CG31021 (uncharacterized protein)
- CG18231 (uncharacterized protein)
- EMC6 (ER membrane protein complex subunit 6)
- PH4alphaNE1 (prolyl-4-hydroxylase-alpha NE1)
- CG31013 (uncharacterized protein)
- GCS2alpha (Glucosidase 2 alpha subunit)
- CG31524 (uncharacterized protein)
- CG17271 (uncharacterized protein)
- Tapdelta (Translocon-associated protein delta)
- Srp54k (Signal recognition particle 54k)
- CG11857 (uncharacterized protein)
- CG34345 (uncharacterized protein)
- oys (oysgedart)
- CG18234 (uncharacterized protein)
- CG32199 (uncharacterized protein)
- SCAP (SREBP cleavage activating protein)
- Cortactin (cortactin)
- Sec16 (Secretory 16)
- CG18233 (uncharacterized protein)

Genes annotated directly: is active in, IBA | located in, ISS (11):
- CG14646 (uncharacterized protein)
- CG32087 (uncharacterized protein)
- CG3961 (uncharacterized protein)
- CG7049 (uncharacterized protein)
- Faf2 (Fas-associated factor 2)
- G6P (Glucose-6-Phosphatase)
- LPCAT (Lysophosphatidylcholine acyltransferase)
- PIG-P (Phosphatidylinositol glycan anchor biosynthesis class P)
- Sec20 (Secretory 20)
- Sil1 (Sil1 nucleotide exchange factor)
- Sply (Sphingosine-1-phosphate lyase)

Genes annotated directly: located in, ISS; IEA (8):
CNBP, CG11999, Dpm1, Tmtc2, Trs20, Tmtc1, CG33303, Srp68

Genes annotated directly: is active in, IBA | located in, IEA (14):
- PSMG1 (Proteasome assembly chaperone 1)
- Ufsp2 (UFM1 specific peptidase 2)
- Kr-h2 (Kruppel homolog 2)
- CG34308 (uncharacterized protein)
- CG32847 (uncharacterized protein)
- CG32276 (uncharacterized protein)
- CG8141 (uncharacterized protein)
- CG11257 (uncharacterized protein)
- P58IPK (P58IPK)
- Icmt (Isoprenylcysteine carboxyl methyltransferase)
- Arv1 (ACAT-related protein required for viability 1)
- ZnT49B (Zinc transporter 49B)
- CG18132 (uncharacterized protein)
- Mtp (Microsomal triacylglycerol transfer protein)

Complexes and other annotated entities (1):
- COPII vesicle coat complex: located in, NAS PMID:23902691
